# recovery from pheromone-induced cell cycle arrest: increased

Organism: Saccharomyces cerevisiae S288C
Source: Saccharomyces Genome Database phenotype annotations

Resumption of the cell cycle after the arrest that occurs in response to the presence of mating pheromones from cells of the opposite mating type.

Genes whose perturbation gives this phenotype (5):
- CSI1 (Csi1p): null, classical genetics, supersensitive (sst2) mutant background; cells treated with , promotes adaptation PMID:12446563
- CSN9 (Csn9p): overexpression, classical genetics, supersensitive (sst2) mutant background; cells treated with , promotes adaptation PMID:12446563
- ROD1 (Rod1p): overexpression, classical genetics, mutant in a supersensitive (sst2) background treated with al, turbid halos form, indicative of adaptation, as cells recover from arrest and return to growth PMID:24820415
- ROG3 (Rog3p): overexpression, classical genetics, mutant in a supersensitive (sst2) background treated with al, turbid halos form, indicative of adaptation, as cells recover from arrest and return to growth PMID:24820415
- RRI2 (Rri2p): overexpression, classical genetics, supersensitive (sst2) mutant background; cells treated with , promotes adaptation PMID:12446563
